Organism: Danio rerio
Source: Alliance of Genome Resources disease annotations
Evidence codes: IEA electronic annotation

Associated genes (2):
- calm1a (calmodulin 1a): implicated via orthology, IEA based on CALM1 (Hsa)
- calm1b (calmodulin 1b): implicated via orthology, IEA based on CALM1 (Hsa)

Disease: catecholaminergic polymorphic ventricular tachycardia 4
A catecholaminergic polymorphic ventricular tachycardia that is characterized by autosomal dominant inheritance and has material basis in heterozygous mutation in the CALM1 gene on chromosome 14q32.
Identifier: DOID:0060678
Synonyms: CPVT4; CVPT4
Parent terms: is a catecholaminergic polymorphic ventricular tachycardia
